Compound: VANTICTUMAB
Species: Homo sapiens
Database: DGIdb

Targets (7):
- FZD8 (frizzled class receptor 8): antibody, inhibitor; ChEMBL, GuideToPharmacology
- FZD2 (frizzled class receptor 2): antibody, inhibitor; ChEMBL, GuideToPharmacology
- APC (APC regulator of Wnt signaling pathway): JAX-CKB
- FZD5 (frizzled class receptor 5): antibody, inhibitor; ChEMBL, GuideToPharmacology
- CTNNB1 (catenin beta 1): JAX-CKB
- FZD7 (frizzled class receptor 7): antibody, inhibitor; ChEMBL, GuideToPharmacology, TTD
- FZD1 (frizzled class receptor 1): antibody, inhibitor; ChEMBL, GuideToPharmacology
